# Stat92E (Signal-transducer and activator of transcription protein at 92E)

Organism: Drosophila melanogaster
Source: GTRD 18.06
Method: at least one ChIP-seq meta-cluster of the factor in the promoter, -1000 to +100 bp from the transcription start site

Bound genes (20):
- Vsx2 (Visual system homeobox 2)
- Gbeta13F (G protein beta subunit 13F)
- mip40 (Myb-interacting protein 40)
- unc-4 (unc-4)
- sxc (super sex combs)
- eIF3b (eukaryotic translation initiation factor 3 subunit b)
- bi (bifid)
- shn (schnurri)
- ph-d (polyhomeotic distal)
- Ppa (Partner of paired)
- ph-p (polyhomeotic proximal)
- Gadd45 (Growth arrest and DNA damage-inducible 45)
- Sox21b (Sox21b)
- Mmp1 (Matrix metalloproteinase 1)
- Lim1 (LIM homeobox 1)
- disco (disconnected)
- btd (buttonhead)
- oc (ocelliless)
- grn (grain)
- lncRNA:CR44764 (long non-coding RNA:CR44764)
